Organism: Homo sapiens
Source: Rat Genome Database disease ontology annotations
Evidence codes: IAGP association of genotype and phenotype; ISS sequence or structural similarity

Genes annotated directly (1):
- CRYGD (crystallin gamma D): IAGP from OMIM; ISS from MouseDO

Disease: cataract 4 multiple types
A cataract that has material basis in heterozygous mutation in the gamma-D-crystallin gene (CRYGD) on chromosome 2q33.
Identifier: DOID:0110234
Synonyms: CACA; cataract 4; cataract 4, multiple types, with or without microcornea; CCA3; congenital blue dot type cataract, 3; congenital cataract, cerulean type 3
Parent terms: is a autosomal dominant disease; is a cataract
